Organism: Homo sapiens
Source: ChEA3 tissue library, all tissues
Content: genes co-expressed with the factor in samples of this tissue

Co-expressed genes (300):
TAP1, HLA-A, HLA-B, HLA-E, GPSM3, IRF1, HLA-C, PTPN6, CORO1A, LGALS9, SECTM1, WAS, MX2, HCK, TCIRG1, HCLS1, NCF1B, PARP10, THEMIS2, ADAM8, TNFRSF14, STAT6, NCF1, ARHGAP27, SELPLG,
OAS1, CYTH4, NLRC5, FMNL1, ABTB1, VSIR, PIK3CD, LILRB3, OAS2, CYTH1, MYO1F, JAK3, ADGRE5, MOB3A, LSP1, ARHGAP30, SMAP2, GBP2, MYD88, CD53, NFAM1, FPR1, TNFRSF1B, ARRB2, ARHGAP45,
NCF2, CDC42SE1, TYMP, LAPTM5, NADK, CCDC88B, SP110, GMIP, IRF7, TRIM22, CSF2RB, CXCR1, NOD2, ARHGAP9, EFHD2, RHOG, AKNA, ARAP1, LITAF, NCF1C, PRKCD, LILRA6, IL6R, ARHGAP25, ITGAX,
RASSF5, APOBR, FGD3, STXBP2, SPI1, ZDHHC18, ICAM3, LILRB2, SLC12A9, DPEP2, ALOX5, FGR, BTN3A1, LRRC25, EVI2B, WIPF1, NCF4, RAC2, LYN, VASP, TFEB, PIK3R5, CEACAM3, ARHGEF1, RPS6KA1,
CFP, TBC1D10C, PTAFR, SHKBP1, APBB1IP, PARP9, APOBEC3A, UNC93B1, HELZ2, NBEAL2, MVP, PILRA, IFITM2, LCP1, PPP1R18, FFAR2, JAML, CSK, SASH3, TNFRSF10C, OSCAR, MMP25, IFI16, IL16, P2RY13,
BTN3A3, PTK2B, PSD4, MYO1G, R3HDM4, RGS14, RASGRP4, PSMB9, PLCB2, ATG16L2, SIGLEC5, SBNO2, MX1, TYK2, GRK2, PSTPIP1, CXCR2, FPR2, TLR2, HLA-DRB1, BCL6, SHFL, DOK3, RIN3, BCL3,
IL10RA, TLR8, LILRA5, DTX3L, RASAL3, SIPA1, CTSS, MSRB1, LRP10, ARHGAP4, CD37, CYBC1, ABCA7, EPSTI1, TRIM25, YPEL3, CTDSP1, PARP14, ADGRG3, B2M, IL17RA, SIGLEC14, SIRPB1, RIPOR2, FCGR3A,
LRCH4, ZBP1, AQP9, SELL, DENND1C, AOAH, ITM2B, PML, LILRA2, UBA7, GLT1D1, LCP2, TAGAP, RNF166, LILRB1, MAP4K1, RNF149, ISG20, CORO7, OGFR, TRAPPC14, ADGRE2, APOL3, STAT2, NFKB2,
NAGK, AC018755.18, RHBDF2, DEF6, ELL, TBXAS1, FCGR3B, CD3E, TXNIP, PARP12, CD4, C5AR1, TREML2, SIRPB2, VNN2, PARVG, TRANK1, P2RY10, LY6E, IFI35, SIGLEC9, IFIT3, CSF3R, OAS3, MEFV,
TNFAIP2, STX11, CASP4, DHX58, ANXA11, IRF2, LIMD2, DOCK8, TNFSF10, GLIPR2, GNAI2, SUN2, PPM1M, TGFB1, TMEM71, FRAT1, IL4R, UNC13D, HRH2, TMEM127, TNIP1, CMPK2, MNDA, SH3BP1, PRKD2,
LILRA1, IFI44, APOL6, CYBA, RELB, CLEC4E, ELF4, ACAP1, IRF5, AP5B1, PLEKHO2, PTPRC, CD48, XPO6, CLEC7A, VAV1, SUSD6, CASP1, TRADD, RUNX3, SLC43A2, ADA2, FAM157A, TMC8, EHBP1L1,
S1PR4, BST1, NINJ1, MXD1, KIAA0040, FGD2, XAF1, MYO9B, RASGRP2, STK40, RIPK3, PSME1, TRIM14, RARA, TMC6, MPEG1, TNFRSF1A, PREX1, STAT1, STK10, SLC11A1, ARPC1B, HK3, LIMK2, DAZAP2

Transcription factor: IRF9 (interferon regulatory factor 9)
